Organism: Homo sapiens
Source: Harmonizome dataset HMDB Metabolites of Enzymes
Set type: metabolite
Association: protein-metabolite associations by manual literature curation
Measurement: association by literature curation

Genes (34):
- APOA5 (apolipoprotein A5)
- LIPF (lipase F, gastric type)
- APOA4 (apolipoprotein A4)
- LIPE (lipase E, hormone sensitive type)
- APOA1 (apolipoprotein A1)
- DGAT2 (diacylglycerol O-acyltransferase 2)
- LIPG (lipase G, endothelial type)
- APOE (apolipoprotein E)
- CPT1A (carnitine palmitoyltransferase 1A)
- CETP (cholesteryl ester transfer protein)
- PNLIP (pancreatic lipase)
- PNLIPRP2 (pancreatic lipase related protein 2 (gene/pseudogene))
- CPT2 (carnitine palmitoyltransferase 2)
- CES1 (carboxylesterase 1)
- CEL (carboxyl ester lipase)
- MTTP (microsomal triglyceride transfer protein)
- MOGAT2 (monoacylglycerol O-acyltransferase 2)
- MGLL (monoglyceride lipase)
- CD36 (CD36 molecule (CD36 blood group))
- APOC3 (apolipoprotein C3)
- LIPA (lipase A, lysosomal acid type)
- LPL (lipoprotein lipase)
- LIPC (lipase C, hepatic type)
- MOGAT1 (monoacylglycerol O-acyltransferase 1)
- PNLIPRP1 (pancreatic lipase related protein 1)
- MOGAT3 (monoacylglycerol O-acyltransferase 3)
- PLB1 (phospholipase B1)
- APOB (apolipoprotein B)
- CPT1B (carnitine palmitoyltransferase 1B)
- DGAT1 (diacylglycerol O-acyltransferase 1)
- PNPLA3 (patatin like domain 3, 1-acylglycerol-3-phosphate O-acyltransferase)
- P4HB (prolyl 4-hydroxylase subunit beta)
- SLC27A1 (solute carrier family 27 member 1)
- PNPLA4 (patatin like domain 4, phospholipase and triacylglycerol lipase)

Gene set: TG(22:5(4Z,7Z,10Z,13Z,16Z)/18:4(6Z,9Z,12Z,15Z)/20:4(8Z,11Z,14Z,17Z))
Link: http://www.hmdb.ca/metabolites/HMDB55104
